Organism: Caenorhabditis elegans
Source: WormEnrichr library Anatomic Associations WormBase 2018
Set type: genes associated with an anatomical structure

Genes (44):
- arr-1 (Beta-arrestin arr-1)
- C33A12.4 (TFIP11)
- cank-26 (Cilia- and flagella-associated protein 157)
- daf-2 (Insulin-like receptor subunit beta;Protein kinase domain-containing protein;receptor protein-tyrosine kinase)
- daf-25 (Dauer abnormal formation protein 25)
- dkf-2 (Serine/threonine-protein kinase dkf-2)
- dsc-1 (Homeobox protein dsc-1)
- efn-2 (Ephrin RBD domain-containing protein)
- flp-19 (WANQVRF-amide)
- gcy-2 (pseudo)
- gpa-3 (Guanine nucleotide-binding protein alpha-3 subunit)
- gpa-5 (Guanine nucleotide-binding protein alpha-5 subunit)
- gpa-6 (Guanine nucleotide-binding protein alpha-6 subunit)
- ins-1 (Insulin-like peptide INSL5)
- K07C11.10 (BBSome-interacting protein 1)
- kin-29 (Serine/threonine-protein kinase kin-29)
- lin-11 (Protein lin-11)
- mir-124 (ncRNA)
- ncs-1 (Neuronal calcium sensor 1)
- nphp-1 (Nephrocystin-1-like protein)
- npr-5 (G-protein coupled receptors family 1 profile domain-containing protein)
- ocr-1 (ANK_REP_REGION domain-containing protein;Ion transport domain-containing protein)
- ocr-2 (Ion transport domain-containing protein)
- odr-10 (Serpentine receptor class r-10)
- odr-3 (Guanine nucleotide-binding protein alpha-17 subunit)
- odr-4 (Odorant response abnormal protein 4)
- odr-7 (Nuclear hormone receptor family member odr-7)
- odr-8 (Ufm1-specific protease)
- oig-8 (Ig-like domain-containing protein)
- osm-9 (Ion transport domain-containing protein)
- pgp-2 (ABC-type xenobiotic transporter)
- pkc-1 (Protein kinase C;Protein kinase C-like 1B)
- pnc-1 (nicotinamidase)
- spin-3 (Major facilitator superfamily (MFS) profile domain-containing protein)
- sra-13 (Serpentine receptor class alpha-13)
- sra-17 (Serpentine receptor class alpha-17)
- srab-9 (Serpentine Receptor, class AB (Class A-like))
- srh-74 (Serpentine Receptor, class H)
- srx-47 (G-protein coupled receptors family 1 profile domain-containing protein)
- tax-6 (Serine/threonine-protein phosphatase 2B catalytic subunit)
- tba-9 (Tubulin alpha chain)
- tbb-4 (Tubulin beta-4 chain)
- trpa-1 (Ion transport domain-containing protein;Transient receptor potential cation channel subfamily A member 1 homolog)
- Y55D5A.1 (Mediator complex subunit 8)

Set: AWAL(WBbt:0003831)
